# platelet-type bleeding disorder 22

Organism: Rattus norvegicus
Source: Rat Genome Database disease ontology annotations
Evidence codes: ISO sequence orthology

A blood platelet disease characterized by impaired platelet aggregation due to intracellular signaling defects. Patients present in the first decade with spontaneous subcutaneous bleeding and excessive bleeding after minor injuries and that has material basis in homozygous mutation in the EPHB2 gene on chromosome 1p36.12.

Genes annotated directly (1):
- Ephb2 (Eph receptor B2): ISO from OMIM; ISO from ClinVar PMID:25741868

Identifier: DOID:0061329
Synonyms: BDPLT22
Parent terms: is a autosomal recessive disease; is a blood platelet disease
